Gene list: Mosaic variegated aneuploidy syndrome
Species: Homo sapiens
Database: Enrichr library Rare Diseases AutoRIF Gene Lists
Set type: genes associated with a disease
Resource: https://amp.pharm.mssm.edu/geneshot/

Genes (23):
MTRR, APC, KIF2A, CEP57, CACNA1A, SMO, NFIX, CDKN1A, CDC20, BUB1B, ATP2A2, BUB1, SNRPN, SRY, FGF8, FGFR1, MCM2, PI16, NPHP3, BUB3, FGF2, SHH, ATP2A1
